# ABH and Lewis epitopes biosynthesis from type 2 precursor disaccharide

Organism: Homo sapiens
Source: Biocyc, Enrichment Map gene sets

Genes (13):
- ABO (ABO, alpha 1-3-N-acetylgalactosaminyltransferase and alpha 1-3-galactosyltransferase)
- B4GALT1 (beta-1,4-galactosyltransferase 1)
- B4GALT2 (beta-1,4-galactosyltransferase 2)
- B4GALT3 (beta-1,4-galactosyltransferase 3)
- CHST1 (carbohydrate sulfotransferase 1)
- FUT1 (fucosyltransferase 1 (H blood group))
- FUT3 (fucosyltransferase 3 (Lewis blood group))
- FUT5 (fucosyltransferase 5)
- FUT6 (fucosyltransferase 6)
- FUT9 (fucosyltransferase 9)
- ST3GAL3 (ST3 beta-galactoside alpha-2,3-sialyltransferase 3)
- ST3GAL4 (ST3 beta-galactoside alpha-2,3-sialyltransferase 4)
- ST8SIA2 (ST8 alpha-N-acetyl-neuraminide alpha-2,8-sialyltransferase 2)

Identifier: PWY-7831
